Voltage-dependent anion-selective channel 3 (VDAC3)
Therapeutic Target Database, clinical trial target

Gene: VDAC3
Synonyms: hVDAC3; VDAC3; VDAC-3; Outer mitochondrial membrane protein porin 3
Class: Eukaryotic mitochondrial porin
Function: Forms a channel through the mitochondrial outer membrane that allows diffusion of small hydrophilic molecules.

Drugs by highest clinical status
Phase 1/2: PRLX93936 (modulator)
